Organism: Homo sapiens
Source: Harmonizome dataset GAD Gene-Disease Associations
Set type: disease
Association: gene-disease associations curated from genetic association studies
Measurement: genetic association by data aggregation from genome-wide association and other genetic association studies

Genes (31):
- COL3A1 (collagen type III alpha 1 chain)
- COL11A2 (collagen type XI alpha 2 chain)
- IL1RN (interleukin 1 receptor antagonist)
- DCT (dopachrome tautomerase)
- COL1A1 (collagen type I alpha 1 chain)
- IL1R2 (interleukin 1 receptor type 2)
- IL36R (interleukin 36 receptor)
- IL33R (interleukin 33 receptor)
- MMP9 (matrix metallopeptidase 9)
- MMP13 (matrix metallopeptidase 13)
- IL1R1 (interleukin 1 receptor type 1)
- MMP8 (matrix metallopeptidase 8)
- COL1A2 (collagen type I alpha 2 chain)
- COL9A1 (collagen type IX alpha 1 chain)
- IL18R1 (interleukin 18 receptor 1)
- COL11A1 (collagen type XI alpha 1 chain)
- IL1A (interleukin 1 alpha)
- COL9A3 (collagen type IX alpha 3 chain)
- COL10A1 (collagen type X alpha 1 chain)
- MMP3 (matrix metallopeptidase 3)
- ACAN (aggrecan)
- COL9A2 (collagen type IX alpha 2 chain)
- MMP2 (matrix metallopeptidase 2)
- COL5A2 (collagen type V alpha 2 chain)
- VDR (vitamin D receptor)
- KIAA1217 (KIAA1217)
- IL18RAP (interleukin 18 receptor accessory protein)
- COL2A1 (collagen type II alpha 1 chain)
- COL5A1 (collagen type V alpha 1 chain)
- THBS2 (thrombospondin 2)
- IL1B (interleukin 1 beta)

Gene list: intervertebral disk displacement
